Organism: Drosophila melanogaster
Source: FlyEnrichr library GO Biological Process GeneRIF
Set type: genes linked to the term through PubMed papers that mention both

Genes (10):
- aub (aubergine)
- armi (armitage)
- zuc (zucchini)
- RhoGEF2 (Rho guanine nucleotide exchange factor 2)
- wisp (wispy)
- Cbl (Cbl proto-oncogene)
- RhoGEF3 (Rho guanine nucleotide exchange factor 3)
- pbl (pebble)
- CG12744 (uncharacterized protein)
- tum (tumbleweed)

Gene list: piRNA metabolic process (GO:0034587)
